# Regulation of Embryonic Development (GO:0045995)

Organism: Homo sapiens
Source: Enrichr library GO Biological Process 2026
Set type: genes annotated to a Gene Ontology biological process
Resource: http://www.geneontology.org/

Genes (55):
CDK1 CRB2 NLRP5 LHX1 KAT2B HDAC2 UTP25 RACGAP1 PADI6 SEPTIN7 NLRP2 NLRP7 CCSAP BAG6 CUL4B TLE6 PLCB1 DR1 CFL1 NR2C2 RBM19 OOEP WDR5 NIPBL TADA3
DDB1 ZBED3 DNTTIP1 DHX36 TADA2A OTX2 POGLUT1 HDAC1 RPS6KA6 DCAF13 B4GALT5 LAMB1 LAMC1 INSR LAMA5 CUL4A WDPCP EHMT1 SGF29 TRIP12 SOX17 KAT14 FOXA2 YEATS2 ZZZ3
MIDEAS RAB14 MBIP KHDC3L RBX1
